negative regulation of epithelial cell proliferation involved in lung morphogenesis
Homo sapiens, Gene Ontology annotations

Any process that stops, prevents or reduces the frequency, rate or extent of epithelial cell proliferation involved in lung morphogenesis.

Identifier: GO:2000795
Parent terms: is a negative regulation of epithelial cell proliferation; is a regulation of epithelial cell proliferation involved in lung morphogenesis
Regulates: negatively regulates epithelial cell proliferation involved in lung morphogenesis
Aspect: biological process
Evidence codes: IEA electronic annotation; ISS sequence or structural similarity

Genes annotated directly (1):
- NFIB (nuclear factor I B): involved in, ISS; IEA
